Pathway: Acebutolol Action Pathway
Species: Mus musculus
Database: SMPDB, Enrichment Map gene sets
Identifier: SMP0000296
Note: members projected from human orthologs

Genes (40):
Abcc8, Abcc9, Adrb1, Atp1a1, Atp1a2, Atp1a3, Atp1b1, Atp1b2, Atp1b3, Atp2a2, Cacna1c, Cacna1g, Cacna1h, Cacna2d2, Cacnb1, Chrm2, Dlg1, Hcn4, Kcna5, Kcnd3, Kcne1, Kcne2, Kcnh2, Kcnj11, Kcnj2,
Kcnj3, Kcnj4, Kcnj5, Kcnj8, Kcnk1, Kcnq1, Prkaca, Prkar1a, Ryr2, Scn5a, Slc8a1, Snta1, Sntb1, Sntb2, Tpm2
